# heterotrimeric G-protein complex

Organism: Homo sapiens
Source: miEAA, miRPathDB GO Cellular component mature

microRNAs (1):
- hsa-miR-1-3p
